L-tryptophan transmembrane transporter activity (GO:0015196)
Homo sapiens, miEAA, GO Annotations indirect mature

microRNAs (320):
hsa-miR-122-5p, hsa-miR-1224-3p, hsa-miR-1226-5p, hsa-miR-1227-5p, hsa-miR-1237-5p, hsa-miR-1249-5p, hsa-miR-1250-3p, hsa-miR-1255a, hsa-miR-1255b-5p, hsa-miR-126-3p, hsa-miR-1260a, hsa-miR-1260b, hsa-miR-1264, hsa-miR-1273h-3p, hsa-miR-1273h-5p, hsa-miR-1281, hsa-miR-1285-3p, hsa-miR-1292-5p, hsa-miR-1295a, hsa-miR-1304-3p, hsa-miR-132-5p, hsa-miR-140-3p, hsa-miR-143-5p, hsa-miR-145-5p, hsa-miR-149-3p,
hsa-miR-153-5p, hsa-miR-1539, hsa-miR-15a-5p, hsa-miR-15b-5p, hsa-miR-16-5p, hsa-miR-181a-2-3p, hsa-miR-1825, hsa-miR-184, hsa-miR-185-3p, hsa-miR-186-5p, hsa-miR-1908-5p, hsa-miR-193a-3p, hsa-miR-193b-3p, hsa-miR-194-3p, hsa-miR-195-5p, hsa-miR-199a-5p, hsa-miR-199b-5p, hsa-miR-203b-3p, hsa-miR-205-3p, hsa-miR-21-5p, hsa-miR-2115-5p, hsa-miR-214-3p, hsa-miR-219b-5p, hsa-miR-22-3p, hsa-miR-223-3p,
hsa-miR-24-1-5p, hsa-miR-24-2-5p, hsa-miR-28-5p, hsa-miR-296-3p, hsa-miR-296-5p, hsa-miR-29b-2-5p, hsa-miR-300, hsa-miR-3065-3p, hsa-miR-30a-5p, hsa-miR-30b-3p, hsa-miR-30b-5p, hsa-miR-30c-5p, hsa-miR-30d-5p, hsa-miR-30e-5p, hsa-miR-3126-5p, hsa-miR-3133, hsa-miR-3135a, hsa-miR-3135b, hsa-miR-3136-3p, hsa-miR-3139, hsa-miR-3148, hsa-miR-3149, hsa-miR-3154, hsa-miR-3155a, hsa-miR-3155b,
hsa-miR-3158-5p, hsa-miR-3166, hsa-miR-3173-3p, hsa-miR-3179, hsa-miR-3180, hsa-miR-3180-3p, hsa-miR-3187-3p, hsa-miR-3187-5p, hsa-miR-3189-3p, hsa-miR-3190-5p, hsa-miR-3192-5p, hsa-miR-3196, hsa-miR-3199, hsa-miR-3202, hsa-miR-338-3p, hsa-miR-33a-5p, hsa-miR-33b-5p, hsa-miR-3529-5p, hsa-miR-3611, hsa-miR-3612, hsa-miR-3613-3p, hsa-miR-3619-5p, hsa-miR-3652, hsa-miR-3661, hsa-miR-3664-3p,
hsa-miR-3674, hsa-miR-3689a-3p, hsa-miR-3689b-3p, hsa-miR-3689c, hsa-miR-3689d, hsa-miR-379-5p, hsa-miR-381-3p, hsa-miR-383-3p, hsa-miR-3911, hsa-miR-3926, hsa-miR-3929, hsa-miR-3934-3p, hsa-miR-3937, hsa-miR-4260, hsa-miR-4264, hsa-miR-4267, hsa-miR-4270, hsa-miR-4271, hsa-miR-4285, hsa-miR-4302, hsa-miR-4418, hsa-miR-4428, hsa-miR-4430, hsa-miR-4434, hsa-miR-4435,
hsa-miR-4436a, hsa-miR-4438, hsa-miR-4441, hsa-miR-4443, hsa-miR-4451, hsa-miR-4471, hsa-miR-4475, hsa-miR-4476, hsa-miR-4478, hsa-miR-4481, hsa-miR-4488, hsa-miR-449b-3p, hsa-miR-4510, hsa-miR-4515, hsa-miR-4516, hsa-miR-4530, hsa-miR-4531, hsa-miR-4537, hsa-miR-4643, hsa-miR-4650-3p, hsa-miR-4650-5p, hsa-miR-4663, hsa-miR-4668-5p, hsa-miR-4690-5p, hsa-miR-4691-3p,
hsa-miR-4697-3p, hsa-miR-4697-5p, hsa-miR-4700-3p, hsa-miR-4701-5p, hsa-miR-4704-3p, hsa-miR-4706, hsa-miR-4711-5p, hsa-miR-4716-3p, hsa-miR-4717-3p, hsa-miR-4722-5p, hsa-miR-4723-5p, hsa-miR-4725-3p, hsa-miR-4728-5p, hsa-miR-4734, hsa-miR-4745-5p, hsa-miR-4747-5p, hsa-miR-4749-5p, hsa-miR-4755-3p, hsa-miR-4771, hsa-miR-4772-3p, hsa-miR-4779, hsa-miR-4781-5p, hsa-miR-4796-3p, hsa-miR-4797-5p, hsa-miR-484,
hsa-miR-485-5p, hsa-miR-487a-5p, hsa-miR-487b-5p, hsa-miR-493-3p, hsa-miR-499b-5p, hsa-miR-5000-3p, hsa-miR-5008-5p, hsa-miR-500b-3p, hsa-miR-504-3p, hsa-miR-509-3-5p, hsa-miR-509-5p, hsa-miR-513b-3p, hsa-miR-5186, hsa-miR-5187-5p, hsa-miR-5189-5p, hsa-miR-5195-3p, hsa-miR-5195-5p, hsa-miR-5196-5p, hsa-miR-5197-3p, hsa-miR-532-3p, hsa-miR-542-3p, hsa-miR-548ag, hsa-miR-548ai, hsa-miR-548ba, hsa-miR-548c-3p,
hsa-miR-548p, hsa-miR-548s, hsa-miR-551b-5p, hsa-miR-5584-5p, hsa-miR-5693, hsa-miR-5698, hsa-miR-570-5p, hsa-miR-5700, hsa-miR-5703, hsa-miR-574-5p, hsa-miR-586, hsa-miR-588, hsa-miR-590-3p, hsa-miR-598-3p, hsa-miR-604, hsa-miR-6085, hsa-miR-612, hsa-miR-6127, hsa-miR-6129, hsa-miR-6130, hsa-miR-6133, hsa-miR-6165, hsa-miR-619-5p, hsa-miR-624-3p, hsa-miR-625-5p,
hsa-miR-626, hsa-miR-631, hsa-miR-647, hsa-miR-6499-3p, hsa-miR-650, hsa-miR-6504-3p, hsa-miR-6506-5p, hsa-miR-6509-3p, hsa-miR-6512-3p, hsa-miR-6515-5p, hsa-miR-658, hsa-miR-663a, hsa-miR-665, hsa-miR-671-5p, hsa-miR-6720-3p, hsa-miR-6720-5p, hsa-miR-6721-5p, hsa-miR-6722-5p, hsa-miR-6724-5p, hsa-miR-6728-5p, hsa-miR-6731-5p, hsa-miR-6734-5p, hsa-miR-6746-3p, hsa-miR-6754-5p, hsa-miR-6755-5p,
hsa-miR-6757-5p, hsa-miR-6758-3p, hsa-miR-6760-5p, hsa-miR-6762-3p, hsa-miR-6773-5p, hsa-miR-6777-5p, hsa-miR-6778-3p, hsa-miR-6779-5p, hsa-miR-6780a-5p, hsa-miR-6780b-5p, hsa-miR-6781-5p, hsa-miR-6785-5p, hsa-miR-6786-3p, hsa-miR-6787-5p, hsa-miR-6791-3p, hsa-miR-6794-5p, hsa-miR-6797-5p, hsa-miR-6799-5p, hsa-miR-6807-5p, hsa-miR-6813-5p, hsa-miR-6816-5p, hsa-miR-6820-5p, hsa-miR-6821-5p, hsa-miR-6823-5p, hsa-miR-6825-5p,
hsa-miR-6828-5p, hsa-miR-6829-3p, hsa-miR-6829-5p, hsa-miR-6832-5p, hsa-miR-6834-5p, hsa-miR-6836-3p, hsa-miR-6846-3p, hsa-miR-6851-5p, hsa-miR-6853-5p, hsa-miR-6854-5p, hsa-miR-6860, hsa-miR-6870-5p, hsa-miR-6875-5p, hsa-miR-6876-5p, hsa-miR-6877-5p, hsa-miR-6879-3p, hsa-miR-6882-3p, hsa-miR-6883-5p, hsa-miR-6884-5p, hsa-miR-6889-5p, hsa-miR-6890-3p, hsa-miR-6891-5p, hsa-miR-7-5p, hsa-miR-708-5p, hsa-miR-7106-5p,
hsa-miR-7111-5p, hsa-miR-7151-3p, hsa-miR-7155-3p, hsa-miR-7158-3p, hsa-miR-7160-3p, hsa-miR-7160-5p, hsa-miR-7515, hsa-miR-761, hsa-miR-765, hsa-miR-769-5p, hsa-miR-7847-3p, hsa-miR-7851-3p, hsa-miR-7977, hsa-miR-8052, hsa-miR-8059, hsa-miR-8085, hsa-miR-873-5p, hsa-miR-92b-5p, hsa-miR-942-3p, hsa-miR-9500
